Organism: Homo sapiens
Source: KEA3, GTEx.coexp library
Content: genes co-expressed with the kinase across GTEx samples

Co-expressed genes (300):
DUSP7, EXPH5, IRF6, NCCRP1, BAIAP2, HR, SACK1C, CWH43, PTPRF, HMGCR, EFNA3, CEP170B, ALS2CL, LINC00958, SFN, PLCH2, INAVA, CXADR, TOP6BL, NIPAL2, NELFA, OSBPL2, KRT5, KRT14, ANO9,
SDR9C7, SH2D3A, DGKA, ELL3, CDHR1, ABTB3, TACSTD2, IFFO2, DEGS2, PLA2G4B, CC2D1A, RAB27B, HS3ST6, PGLYRP3, TECR, CA12, TMEM40, TET3, RASAL1, VANGL2, NIPAL1, PAK6, TINCR, LINC00640, SULT2B1,
LINC00511, RAB14, FERMT1, GSDMC, ZNF750, SH3GL1, PKP3, ALDH3B2, KRT1, PITPNA, PLA2G4E-AS1, CARD14, IL36R, MBOAT2, MAPK13, GJB5, ARHGEF19, EPS8L1, ZNF385A, SYT8, POF1B, TP63, KRTDAP, ABI1, EFNA4,
TMEM79, CDH3, COL7A1, DSG1, N4BP3, CHMP4C, CASP14, ATP6V1C2, NIPAL4, ESRP1, IVL, CBLC, LYPD3, FAM110A, SGPP2, SBSN, PPP1R13L, CAMSAP3, MARK2, PARD6G, CRYBG2, RNF225, POU2F3, RCC2, CERS3,
SOX15, REEP4, GRHL3, KLC3, RARG, BNIPL, CLCA2, NECTIN4, SLC22A23, EPHX3, TP53AIP1, ABHD17C, CTNNBIP1, DDR1, MLIP-IT1, CKMT1A, ARHGEF5, LY6D, VAV3, ZNF273, ULK3, GRHL2, SACK1F, C19orf33, TTC39B,
KLK7, EDDM13, SP6, DLX5, SPPL3, RAB25, CAPNS2, CUL9, SEMA3F, CELSR2, MST1R, CYP4F22, CRB3, PROM2, TLCD3A, MAL2, SLC39A2, IPPK, GPR87, SPINT1, SERPINB5, NDFIP2, JMJD7, DAPL1, HNRNPA1P33,
NECTIN1, HPS4, BICD2, KLK11, CCDC120, RHOV, ARHGAP32, ACER1, LTB4R2, PLA2G4E, NKPD1, IL20RB, TMEM184A, STAP2, ATP2C2-AS1, TGM5, CDS1, ZBTB7C, IL36RN, COL17A1, CDC42BPG, RIN1, PERP, SH3GLB2, TMEM254,
EPHA1, DSP, LINC02560, SCRIB, TFAP2A, ABCA12, ADGRF2P, HOPX, SELENOI, CMIP, LRP4-AS1, ADGRF4, RELCH, ALOX12B, GGT6, SCEL, SACK1H, SACK1B, PTK6, SLURP1, SOX21, SLC27A4, C6orf132, SDC1, GAN,
ELOVL4, IL20RA, SDCBP2, RNF227, GPRIN2, ACVR1B, RDH13, RNF39, RASSF10, IRX4, PLA2G3, KLK8, RAB40C, ARHGEF4, SPTSSB, TNK1, CDCP1, FBXO27, RHBDL2, PTPN13, TFAP2C, PGAP2, PLD2, ANKRD35, PLA2G4F,
CELSR1, AQP3, TTC22, SRD5A1, PKP1, GIPC1, KDF1, KLF5, CD164L2, OVOL1-AS1, NHSL3, RALGDS, LRATD1, PGLYRP4, IL18, EPHB3, RDH12, TTLL12, FGFR3, DMKN, LAD1, TMPRSS13, ADORA2B, GRHL1, KCTD1,
GLTP, LIPM, RAB38, MIR205HG, BCL11A, NMU, EVPL, RAB11A, PHLDB3, SGPL1, EPHB6, LTB4R, SPTBN2, JUP, SDR42E1, HES2, LGALS7, CLTB, PLEKHN1, DLK2, LYPD5, KCNK7, DSC3, TRIM29, RAPGEFL1,
DGCR2, RGS12, GJB3, RNF43, ZDHHC13, LRIT2, GRB7, TNS4, ZNF440, TUFT1, STK24, ESRP2, SDR16C5, SLC10A6, TCHP, KRT80, FAM135A, SOX21-AS1, IQANK1, IGSF3, BCL11B, SACK1G, OVOL1, FOXN1, WNT7B

Kinase: MINK1 (misshapen like kinase 1)
